# amelogenesis imperfecta hypomaturation type 2A3

Organism: Homo sapiens
Source: GenCC gene-disease validity submissions

Genes (1):
- WDR72 (WD repeat domain 72): moderate (autosomal recessive, Ambry Genetics); strong (autosomal recessive, Labcorp Genetics (formerly Invitae)) PMID:19853237 PMID:20938048; strong (autosomal recessive, PanelApp Australia) PMID:19853237 PMID:20938048

Identifier: MONDO:0013181
